Organism: Arabidopsis thaliana
Source: Gene Ontology annotations
Aspect: cellular component
Evidence codes: IBA biological aspect of ancestor

Genes annotated directly (2):
- AT1G76170 (2-thiocytidine tRNA biosynthesis protein, TtcA): part of, IBA
- ROL5 (repressor of lrx1): part of, IBA

GO term: cytosolic tRNA wobble base thiouridylase complex
A complex of two proteins involved in the thiolation of uridine 34 (U34) of tRNAs decoding two-family box triplets.
Identifier: GO:0002144
Parent terms: is a intracellular protein-containing complex; is a sulfurtransferase complex
